Organism: Homo sapiens
Source: miEAA, miRWalk GO mature

microRNAs (286):
hsa-let-7g, hsa-miR-320c, hsa-miR-1285-3p, hsa-miR-20a-5p, hsa-miR-503-5p, hsa-miR-126-3p, hsa-miR-30a-3p, hsa-miR-93-5p, hsa-miR-18a-3p, hsa-miR-29a-3p, hsa-miR-671-5p, hsa-miR-27a-3p, hsa-miR-188-5p, hsa-miR-18b-5p, hsa-miR-613, hsa-miR-133a-3p, hsa-miR-449a, hsa-miR-1914-5p, hsa-miR-449c-5p, hsa-miR-96-5p, hsa-miR-337-3p, hsa-miR-522-3p, hsa-miR-98-5p, hsa-miR-504-5p, hsa-miR-199a-3p,
hsa-miR-192-5p, hsa-miR-769-5p, hsa-miR-345-5p, hsa-let-7a-3p, hsa-miR-26b-5p, hsa-miR-500a-5p, hsa-miR-612, hsa-miR-766-3p, hsa-miR-421, hsa-miR-152-3p, hsa-miR-26a-5p, hsa-miR-532-5p, hsa-miR-455-3p, hsa-miR-3929, hsa-miR-559, hsa-miR-18a-5p, hsa-miR-34b-5p, hsa-mir-31, hsa-let-7d, hsa-miR-448, hsa-miR-215-5p, hsa-miR-378a-3p, hsa-miR-383-5p, hsa-miR-548b-3p, hsa-miR-330-3p,
hsa-miR-361-5p, hsa-miR-425-5p, hsa-miR-17-5p, hsa-miR-204-5p, hsa-miR-375-3p, hsa-miR-205-5p, hsa-miR-199a-5p, hsa-miR-342-3p, hsa-miR-136-5p, hsa-miR-127-3p, hsa-miR-224-5p, hsa-miR-485-5p, hsa-miR-193b-3p, hsa-miR-130b-5p, hsa-miR-22-3p, hsa-miR-135a-5p, hsa-miR-424-5p, hsa-miR-744-5p, hsa-miR-590-3p, hsa-miR-34a-5p, hsa-miR-221-3p, hsa-miR-125b-2-3p, hsa-miR-146a-5p, hsa-miR-185-5p, hsa-miR-374b-5p,
hsa-miR-2110, hsa-miR-935, hsa-let-7f-5p, hsa-miR-449b-5p, hsa-miR-1180-3p, hsa-miR-19b-3p, hsa-miR-548d-5p, hsa-miR-874-3p, hsa-miR-183-5p, hsa-miR-106a-5p, hsa-miR-155-5p, hsa-miR-361-3p, hsa-miR-148a-3p, hsa-miR-520h, hsa-miR-499a-5p, hsa-miR-372-3p, hsa-miR-182-5p, hsa-miR-302a-3p, hsa-miR-9-5p, hsa-miR-186-5p, hsa-miR-328-3p, hsa-miR-3177-3p, hsa-miR-197-3p, hsa-miR-520g-3p, hsa-miR-20b-5p,
hsa-miR-301a-3p, hsa-miR-92b-3p, hsa-miR-153-3p, hsa-miR-365a-3p, hsa-miR-369-5p, hsa-miR-25-3p, hsa-miR-302d-3p, hsa-miR-132-3p, hsa-miR-29c-3p, hsa-miR-200a-3p, hsa-miR-373-3p, hsa-miR-608, hsa-miR-769-3p, hsa-miR-133b, hsa-let-7e-5p, hsa-miR-141-3p, hsa-miR-144-3p, hsa-miR-15b-5p, hsa-miR-324-3p, hsa-miR-502-5p, hsa-miR-484, hsa-miR-1292-5p, hsa-miR-210-3p, hsa-miR-335-5p, hsa-miR-100-5p,
hsa-miR-19b-1-5p, hsa-miR-148b-5p, hsa-miR-1-3p, hsa-miR-27b-3p, hsa-miR-663a, hsa-miR-125a-5p, hsa-miR-129-5p, hsa-miR-31-5p, hsa-miR-149-3p, hsa-miR-33b-5p, hsa-miR-128-3p, hsa-miR-99a-5p, hsa-miR-200c-3p, hsa-miR-181d-5p, hsa-miR-339-5p, hsa-miR-1226-3p, hsa-miR-149-5p, hsa-let-7c, hsa-miR-191-5p, hsa-let-7b, hsa-miR-708-5p, hsa-miR-143-3p, hsa-miR-217-5p, hsa-miR-429, hsa-miR-199b-5p,
hsa-let-7b-5p, hsa-miR-510-5p, hsa-miR-941, hsa-miR-10b-5p, hsa-miR-625-5p, hsa-miR-147a, hsa-miR-222-3p, hsa-miR-154-5p, hsa-miR-331-5p, hsa-miR-146b-5p, hsa-miR-326, hsa-miR-346, hsa-miR-519a-3p, hsa-miR-17-3p, hsa-miR-301b-3p, hsa-miR-633, hsa-miR-15a-5p, hsa-miR-338-3p, hsa-miR-92a-3p, hsa-miR-425-3p, hsa-miR-130b-3p, hsa-miR-134-5p, hsa-miR-1225-3p, hsa-miR-194-5p, hsa-miR-324-5p,
hsa-miR-150-5p, hsa-miR-760, hsa-miR-139-3p, hsa-miR-342-5p, hsa-miR-296-3p, hsa-miR-33a-5p, hsa-miR-7-5p, hsa-miR-331-3p, hsa-miR-24-3p, hsa-miR-195-5p, hsa-miR-103a-3p, hsa-miR-545-3p, hsa-miR-661, hsa-miR-23b-5p, hsa-miR-203a-3p, hsa-miR-423-5p, hsa-miR-1229-3p, hsa-miR-652-3p, hsa-miR-1301-3p, hsa-miR-130a-3p, hsa-miR-34b-3p, hsa-miR-362-3p, hsa-miR-409-3p, hsa-miR-30a-5p, hsa-miR-505-3p,
hsa-miR-802, hsa-miR-30d-5p, hsa-miR-135b-5p, hsa-miR-181a-5p, hsa-miR-374a-5p, hsa-miR-99b-5p, hsa-miR-1296-5p, hsa-miR-125b-5p, hsa-miR-320a-3p, hsa-miR-569, hsa-let-7c-5p, hsa-miR-223-3p, hsa-miR-548a-3p, hsa-miR-140-5p, hsa-miR-23a-3p, hsa-miR-32-5p, hsa-miR-93-3p, hsa-miR-483-3p, hsa-miR-34c-5p, hsa-miR-377-3p, hsa-miR-145-5p, hsa-miR-92a-1-5p, hsa-miR-30c-5p, hsa-miR-550a-3p, hsa-miR-181b-5p,
hsa-miR-370-3p, hsa-miR-519d-3p, hsa-miR-218-5p, hsa-miR-106b-3p, hsa-miR-212-3p, hsa-miR-16-2-3p, hsa-miR-1307-3p, hsa-miR-106b-5p, hsa-miR-19a-3p, hsa-miR-16-5p, hsa-miR-216a-5p, hsa-miR-940, hsa-miR-137-3p, hsa-miR-107, hsa-miR-214-3p, hsa-miR-877-3p, hsa-miR-196a-5p, hsa-miR-454-3p, hsa-miR-101-3p, hsa-miR-28-5p, hsa-miR-151a-5p, hsa-miR-30b-5p, hsa-miR-1260b, hsa-let-7e, hsa-miR-29b-3p,
hsa-miR-877-5p, hsa-let-7g-5p, hsa-miR-1287-5p, hsa-miR-423-3p, hsa-miR-30e-5p, hsa-miR-302b-3p, hsa-miR-138-5p, hsa-miR-1236-3p, hsa-miR-193a-5p, hsa-miR-615-3p, hsa-miR-451a, hsa-miR-340-5p, hsa-miR-532-3p, hsa-let-7d-5p, hsa-miR-196b-5p, hsa-miR-181c-5p, hsa-miR-378a-5p, hsa-miR-630, hsa-miR-198, hsa-miR-598-3p, hsa-miR-21-3p, hsa-miR-200b-3p, hsa-miR-524-5p, hsa-miR-320b, hsa-miR-21-5p,
hsa-miR-122-5p, hsa-miR-605-5p, hsa-miR-124-3p, hsa-miR-193a-3p, hsa-miR-23b-3p, hsa-miR-148b-3p, hsa-miR-10a-5p, hsa-miR-505-5p, hsa-miR-380-5p, hsa-let-7a-5p, hsa-miR-562

microRNA set: GO0000122 negative regulation of transcription from rna polymerase ii promoter
